Organism: Homo sapiens
Source: Probes & Drugs

Targets (4):
- ABAT (4-aminobutyrate aminotransferase): biochemical pActivity 5.59
- ENPP2 (ectonucleotide pyrophosphatase/phosphodiesterase 2): inhibitor; biochemical pActivity 8.1
- HTR2A (5-hydroxytryptamine receptor 2A): biochemical pActivity 5.06
- SIGMAR1 (sigma receptor chaperone 1): biochemical pActivity 5.45

Compound: BI-2545
